Organism: Homo sapiens
Source: Harmonizome dataset GeneRIF Biological Term Annotations
Set type: biological term
Association: gene-biological term associations from literature-supported statements describing functions of genes
Measurement: association by literature curation

Genes (30):
HGF, MMP9, CDH2, EGFR, GM2A, B3GALT4, FGFR3, RPS6KB1, LCK, NEU3, ITGB1, ABCB1, TFAP2A, B4GALNT1, ILK, YES1, ERBB2, GLTP, ABCC1, VEGFA, ST8SIA1, PTPRC, CD99, ST3GAL5, SNCA,
CAV1, LGALS3, TGFB1, APP, TLR2

Gene set: ganglioside
